Transcription factor: THAP11 (THAP domain containing 11)
Species: Homo sapiens
Database: ChEA3, Enrichr query co-occurrence library
Content: the 300 genes that most often appear with the factor in gene lists submitted for enrichment analysis

Co-occurring genes (299):
NCOA3, MRPS12, BHLHE40, POLR1B, MRPS7, LRIG1, AURKB, EPRS1, HOOK2, DDIT4, ITM2C, EGR1, CTDSP2, IGF2BP3, MRPL41, CEBPB, HSPA8, DDR2, TRAF3, PKN1, MYC, ALDOA, PXDN, JUN, FANCA,
DDOST, CCND1, EEF2, JUNB, PCBP1, POLR1G, ABCB1, HOOK1, CDKN1A, RPS5, GNPDA1, PRNP, ENO1, PCNA, FOS, IMPDH2, CCND3, GAPDH, PUF60, GDF15, RRS1, XBP1P1, TUBB2A, ID3, DNPEP,
RPS2, RPS9, MKNK2, NFKBIA, TRIM28, STAT1, CSTB, NR2F6, MRPL13, DUSP12, RPS21, ID1, CDC20, HSPB1, MCM3, PHGDH, FEM1C, FBL, MAT2A, TXNIP, PHB2, FKBP4, ID2, SQSTM1, PDPK1,
PSMB10, S100A9, HMGA1, CDT1, RPL35, RPS19, RPL18, RPL13A, JUND, AARS1, CHEK2, TSC22D3, GPX4, IER3, RPLP0, SRSF2, MRPL12, CIRBP, C1QBP, ATP5F1D, PARP1, SNRPB, ACTB, SOAT2, B3GNT2,
RPS14, EIF4EBP1, TMEM109, GRN, NUP62, TUBA1B, HSPD1, NAPSA, CKB, CYC1, RPL36, ZFP36L2, PTMA, DNAJB1, DNMT1, RPS15, H2AX, COX5A, DNAJA3, H2AZ1, CDK4, TPI1, IRF2BP2, MRPL34, ZFP36,
CEBPA, SLC7A5, PSMA7, PRMT1, RPS3, HSP90AB1, MCL1, MTHFD2, RPL18A, INSIG1, PKM, SMIM29, FIS1, DCTPP1, CCDC86, PGAM4, LSM4, H1-2, IRF1, FASN, PRKCSH, POLR2I, GATD3, PPY, ATF4,
APRT, PFN1, RPL27, MCM6, TOMM40, EIF3G, EIF1, ZFP36L1, PIGU, RPL3, RPL19, ECH1, RHOB, CENPB, NOP53, HINT1, CELSR1, RPL8, EHD1, RPL10A, WDR74, DUSP6, S100A6, TUBA4A, RPS6,
BTG1, RPL38, ATP1B1, CCNA2, SRMS, MRPS34, MSH6, POLR2D, FEN1, AURKAIP1, RPL12, LMNA, ILF2, KLF6, SDHB, GSTP1, PGD, PRDX2, GPX1, GNAI2, MTCH1, PITRM1, RPLP2, CITED2, PSMB5,
LGALS1, POLR1A, PSMB4, TSPAN4, ATP5F1B, HNRNPAB, GTPBP4, CDC25B, RUVBL2, EEF1A1, MAPKAPK3, BRD2, ATF5, POLR1C, DRAP1, NHERF1, RPL31, TUBB4B, RPS8, SHMT2, TOP2A, FAU, MAZ, IRS2, COX4I1,
BIRC5, RPS16, EIF5A, RPS28, CFL1, RPS6KA1, GADD45B, SCAND1, UBC, ACLY, SLC2A1, GUK1, MARCKSL1, MDH2, PLK1, RPS29, LRP10, ADRM1, EIF3I, PHLDA1, VDAC1, CCT3, RACK1, ATP5MC1, HEXIM1,
POLR2H, VIM, S100A10, ATP6V0B, RPL11, GADD45A, HERPUD1, FADS1, MRPS2, SET, MCM7, RPS11, TWF2, SF3B5, GLRX5, MRTFA, EIF6, EIF4A3, FRAT2, ZYX, TIMM10, IRF2BP1, SRSF1, SOX4, NDUFB10,
PRDX1, SAP30, SGK1, AHCY, TRIM8, RGS2, AP2S1, PAFAH1B3, SESN1, RPL23, PSME1, PRPF19, SLC25A21, NHP2, TRIB3, GNAS, NUDC, FSCN1, ACD, MRPL4, SOCS2, EIF5, NT5DC2, KLF9
